regulation of serotonin secretion
Sus scrofa, Gene Ontology annotations

Any process that modulates the frequency, rate or extent of the regulated release of serotonin.

Identifier: GO:0014062
Parent terms: is a regulation of monoatomic ion transport; is a regulation of secretion by cell
Regulates: regulates serotonin secretion
Child terms with annotated genes: negative regulation of serotonin secretion (1)
Aspect: biological process
Evidence codes: IEA electronic annotation

Genes annotated directly (1):
- HTR1A (5-hydroxytryptamine receptor 1A): involved in, IEA

Further genes annotated to more specific terms (1):
- HTR1B (5-hydroxytryptamine receptor 1B)
